Disease: salivary gland carcinoma
Species: Rattus norvegicus
Database: Rat Genome Database disease ontology annotations
Description: A salivary gland cancer that has material basis in epithelial cells.
Identifier: DOID:0050904
Parent terms: is a carcinoma; is a salivary gland cancer
Child terms with annotated genes: salivary gland adenoid cystic carcinoma (3)
Evidence codes: ISO sequence orthology

Genes annotated directly (2):
- Ptgs1 (prostaglandin-endoperoxide synthase 1): disease progression, ISO PMID:26498950
- Kdr (kinase insert domain receptor): disease progression, ISO PMID:26498950

Further genes annotated to more specific terms (3):
Uchl1, Mtus1, Mir155
